Set: AMINOGLUTETHIMIDE
Species: Homo sapiens
Database: Harmonizome dataset DGIdb Drug Targets 2026
Link: https://dgidb.org/results?searchType=drug&searchTerms=AMINOGLUTETHIMIDE
Set type: drug
Association: protein-drug associations by data aggregation and curation
Measurement: association by data aggregation

Genes (7):
- TFF3 (trefoil factor 3)
- CYP11A1 (cytochrome P450 family 11 subfamily A member 1)
- CYP19A1 (cytochrome P450 family 19 subfamily A member 1)
- GNRH1 (gonadotropin releasing hormone 1)
- GGT1 (gamma-glutamyltransferase 1)
- TG (thyroglobulin)
- CYP1B1 (cytochrome P450 family 1 subfamily B member 1)
